Organism: Homo sapiens
Source: Harmonizome dataset GO Molecular Function Annotations 2015
Set type: molecular function

Genes (17):
- ABTB1 (ankyrin repeat and BTB domain containing 1)
- EEF1A1 (eukaryotic translation elongation factor 1 alpha 1)
- EEF1A2 (eukaryotic translation elongation factor 1 alpha 2)
- EEF1B2 (eukaryotic translation elongation factor 1 beta 2)
- EEF1D (eukaryotic translation elongation factor 1 delta)
- EEF1G (eukaryotic translation elongation factor 1 gamma)
- EEF2 (eukaryotic translation elongation factor 2)
- EEFSEC (eukaryotic elongation factor, selenocysteine-tRNA specific)
- EFL1 (elongation factor like GTPase 1)
- EIF5A (eukaryotic translation initiation factor 5A)
- EIF5A2 (eukaryotic translation initiation factor 5A2)
- EIF5AL1 (eukaryotic translation initiation factor 5A like 1)
- GFM1 (G elongation factor mitochondrial 1)
- GFM2 (GTP dependent ribosome recycling factor mitochondrial GFM2)
- HBS1L (HBS1 like translational GTPase)
- TSFM (Ts translation elongation factor, mitochondrial)
- TUFM (Tu translation elongation factor, mitochondrial)

Set: translation elongation factor activity
Functions in chain elongation during polypeptide synthesis at the ribosome. (Gene Ontology, GO_0003746)
Link: http://amigo.geneontology.org/amigo/term/GO:0003746
